Organism: Homo sapiens
Source: ChEA3 tissue library, fibroblast
Content: genes co-expressed with the factor in samples of this tissue

Co-expressed genes (300):
ZNF426, VN1R107P, RP11-1023L17.2, AC112229.1, ASS1P2, AC087499.9, CIMAP1C, ZNF441, RAF1P1, RP11-347C12.12, ATP8B3, ATP5MKP1, PLAC1, OR2A42, CASP8AP2, KIF20B, RP4-566D2.1, SCAPER, RP11-493G17.4, CLOCK, AC004945.1, AC254995.1, NOTCH2NLA, UBE2Q2P4Y, UBE2Q2P5Y,
MTND5P6, ZNF300, ZNF655, N4BP2L2, DBF4, RP11-71C5.2, ASPM, GPSM2, TAS2R18P, CEP164P1, FNTA, ASNSP4, CTPS2, KIF23, SFT2D2, CENPF, CENPE, RP5-849H19.2, HSPE1P16, RP11-4M23.7, XRCC2, BUB1, RP5-1041C10.3, GTF2F2, DGKH,
ASB3, LLPHP1, KRTAP5-9, RP11-893G17.4, TRIM33, CEP57L1, BRWD1, RP11-403N16.5, CIP2A, TAS2R43, SENP1, KPNA5, NUF2, NCAPG, NEDD4, RBL1, BRCA2, SACK1D, TRA2B, RP11-24B13.2, AC073410.1, NOP56P2, GEN1, KIF18A, CYB5R4,
NOPCHAP1, TMEM212, MYEF2, KNL1, FSIP2, OPHN1, RP11-504P24.3, ADAMTSL3, ATP9B, ZBTB37, CERKL, FRK, INTU, SULT1B1, AC005480.1, ORC4, AC010150.1, TIGD1, GHR, CENPL, AC159540.14, CDCA2, EEF1A1P41, DEPDC1, TIAM2,
WDPCP, FAM241A, RP11-673D15.8, ODF2L, METTL6, MIPOL1, SASS6, ATP10B, RP11-158I9.1, NUDCD2, CCDC138, RP11-689J19.1, NFRKB, ANKRD36C, EXOSC2, SH3YL1, MAD2L1, EIF4E, TYW5, SRSF3, CYSLTR1, PRIMPOL, HMMR, TMEM182, RP11-649E7.8,
FAM228B, PARP15, ECT2, RP11-161H23.8, KATNBL1, SLC25A36, SECISBP2, ORC6, KIAA1328, SPIN3, L2HGDH, UBE3A, CFAP54, CYCS, PCDHA4, ADAM32, G2E3, GS1-114I9.3, NUDT21, HLA-DQA1, FSD1L, SMAD2, MORC4, TRUB2, LRR1,
KIF14, CLDN22, KYNU, FBXO5, FRYL, CMSS1, TPM3P9, NDC80, PANK2, CDK1, LRRC34, CEP78, HMGN3P1, CNKSR3, GPR18, CCDC125, USP33, C4orf36, SUCO, MSH3, MTND2P29, SGO2, RP3-403A15.5, ATP5PBP1, BLOC1S6,
PLK4, VAPA, CYP3A5, EXOSC8, AC007790.4, RP11-632K20.8, MED7, RP11-211A18.2, ARHGAP11A, B4GALNT2, ZNF519, GAS2L3, PNRC2, AMD1, WDFY2, TMEM106B, CCNA2, CDYL, ARHGAP11B, SRSF10, EFHC1, NOP56P3, TBC1D8B, MRPL42, FERRY3,
TMEM45A, SPC25, ZNRF2, KRR1, CENPN, CACYBP, BOD1L1, METTL21A, RC3H1, AL023806.1, PTCD3, ABI2, ARL6IP1, SGO1, MBD5, HAPSTR1, TAS2R30, PTBP2, RXYLT1, CLN5, USP32, GCSH, PGM5P2, ASTN2, FTO,
CYCSP11, G3BP1, STK4, RP11-274J15.2, VMP1, CSPP1, NEIL3, MED28, DNTTIP2, PUS7L, CH17-262O2.2, TOP2A, NUSAP1, BCLAF1, CFAP69, DLGAP5, GPATCH2L, CENPK, SMG1P3, JAK2, EPC1, MAPKAPK5, CENPC, SEPTIN7P4, CENPQ,
CEP192, EYS, RP11-974F13.5, RPS4XP23, RBM27, MYORG, KLRD1, ZC3H11D, REL, ARL5A, RP11-445J14.1, SMC4, GLIPR1L2, GTF2H2, RIF1, DGKE, CEP97, CCDC18, POM121L10P, LRIG2, PAFAH1B2, ITGB3BP, RP11-290L7.3, CKS2, ZNF562,
UNC80, PDE12, MYLK3, ACOT11, LLPH, MYO1H, AC007906.1, FANCB, SLF1, CKAP2L, UBE2D3, GEMIN8, ZNF451, PCLAF, TMTC3, TEFM, SMYD2, TTK, TPTE2, ARID2, POLQ, AP5M1, ZNF675, RP11-566K19.8, SUV39H2

Transcription factor: LCORL (ligand dependent nuclear receptor corepressor like)
